# Nr5a2 (nuclear receptor subfamily 5, group A, member 2) (part 3 of 3)

Organism: Mus musculus
Source: UniBind robust binding sites
Method: ChIP-seq peaks with a well-placed motif match, within 1000 bases of a transcription start site; from most of the collection's experiments

Genes with a site, most supported first, continued:
Dhx29, 1700084D21Rik, Gm47426, ENSMUSG00000114655, Isl1, Nnt, ENSMUSG00000116207, 4833420G17Rik, Gm48265, Fhit, ENSMUSG00000089785, Gm25964, Cdhr18, Atxn7, Slc4a7, Gm48320, Rpl15, Nkiras1, Nudt13, Mrps16, Usp54, ENSMUSG00000114352, ENSMUSG00000114967, ENSMUSG00000089887, Gm47907,
Gm47921, Gm18215, Gm7565, Pde12, ENSMUSG00000096052, Mir7672, Hesx1, Gm48005, Selenok, Actr8, Cacna1d, Rft1, Uqcc5, Stab1, Nisch, Tnnc1, Ankrd28, Slc18a3, Gm49743, Gm15512, Frmpd2, Gprin2, Gm49202, Fam25a, 9230112D13Rik,
A930038B10Rik, Ccser2, Gm2791, Mbl1, Gm21010, Styx, ENSMUSG00000096383, Gm48917, Lgals3, Dlgap5, Gm8353, Gm3534, ENSMUSG00000087756, Ap5m1, Exoc5, Rpl19-ps3, Or6s1, ENSMUSG00000114985, Ndrg2, Rnase13, Gm23758, Trav12-4, Trdv2-2, Gm43647, Traj59,
Traj60, Traj12, Traj11, Traj8, Abhd4, Gm3945, Mmp14, Cebpe, Rnf212b, ENSMUSG00000072492, Gm49117, Rec8, Gm49747, Cbln3, Khnyn, Gzmb, Atp12a, Gm22498, Gm48906, Gjb6, Cryl1, Xpo4, Gm17109, Mipep, Mipepos,
1700109G14Rik, Mir6541, ENSMUSG00000114260, Ctsb, ENSMUSG00000097948, Fam167a, Tdh, Xkr6, Rp1l1, Gm47202, Gm41177, Gulo, Ephx2, ENSMUSG00000080432, Kctd9, Gnrh1, Dock5, Stc1, ENSMUSG00000102999, Gm49165, Gm49164, ENSMUSG00000089405, Slc25a30, Snora31, Gm1587,
Naa16, Gm9748, ENSMUSG00000097927, Tdrd3, Klf5, Gm49218, Gm49225, Gm17366, Tpm3-rs7, 1700044C05Rik, Gm23302, Gm49179, Gm9391, Stk24, Gm5089, Gm54621, Nalcn, Ghr, Gm4823, Rpl37, ENSMUSG00000077737, Gm10250, Ptger4, Gm2150, Nadk2,
ENSMUSG00000115356, Gm49160, Gm49233, Dap, Cpq, 4930592A05Rik, Gm49091, Rida, Pop1, Rgs22, Gm49262, ENSMUSG00000115537, ENSMUSG00000115834, Gm22353, Gm49313, Gm41307, Eny2, Nudcd1, ENSMUSG00000115200, Klhl38, ENSMUSG00000115576, Gm20712, ENSMUSG00000061490, Tyw2, Ndufb9,
Tatdn1, Trib1, Pvt1, ENSMUSG00000098998, ENSMUSG00000115862, ENSMUSG00000115377, Gm27153, ENSMUSG00000116289, Col22a1, Kcnk9, Slc45a4, ENSMUSG00000099958, Mroh4, Ly6e, Gpihbp1, Pycr3, Sack1h, Zftraf1, Arhgap39, Mb, ENSMUSG00000116298, Rbfox2, ENSMUSG00000116413, Apol7a, Apol8,
Pvalb, Sstr3, Mfng, Lgals1, Triobp, H1f0, Gm49544, Sox10, Gm10863, Mir1943, Tomm22, Syngr1, Tab1, Cacna1i, Gm49512, Gm49406, ENSMUSG00000091198, Rangap1, Gm17597, Smim45, Cyp2d22, ENSMUSG00000098901, ENSMUSG00000116219, Gm29019, Rrp7a,
Gm46495, Scube1, Rtl6, ENSMUSG00000088357, A930027H12Rik, ENSMUSG00000116350, ENSMUSG00000115916, Gxylt1, Ano6, ENSMUSG00000097643, ENSMUSG00000095638, Rpap3, Or10ad1c, Adcy6, Prpf40b, Tmbim6, Aqp2, Gm25897, Lima1, Gm49494, Gm20564, Gm21917, ENSMUSG00000116311, Tfcp2, Smagp,
ENSMUSG00000090062, Atg101, Krt80, Gm35853, Krt86, Krt83, Gm49423, Gm9918, Calcoco1, Gm36560, Gm28265, Gtsf1, Pde1b, ENSMUSG00000115819, Naa60, Glis2, Nmral1, Alg1, Mettl22, Abat, Carhsp1, Gm25805, Usp7, ENSMUSG00000087982, ENSMUSG00000068674,
Gm49451, Gm7572, Emp2, Clec16a, Socs1, Prm2, Litaf, ENSMUSG00000088543, Snn, Tnfrsf17, 1700003L19Rik, Parn, ENSMUSG00000089207, Gm15806, Gm49517, Abcc1, Pkp2, Mapk1, Sdf2l1, Snap29, Pi4ka, Crkl, Ccdc74a, Arvcf, Gm49588,
Gp1bb, Iglj3, Iglj3p, Gm6557, Mir7680, Senp2, Dnajb11, Tbccd1, Eif4a2, Gm6640, Gm49518, A230028O05Rik, Cldn1, Atp13a4, Cpn2, ENSMUSG00000087605, ENSMUSG00000101234, Dlg1, Gm15703, Pigz, Gm49731, ENSMUSG00000083853, Senp5, Smco1, Slc51a,
Gm15657, Muc13, ENSMUSG00000116916, Kalrn, ENSMUSG00000084581, ENSMUSG00000116728, ENSMUSG00000062279, Stfa2l1, Csta2, Gm25140, Gm15953, ENSMUSG00000081651, B4galt4, Gm49739, Ccdc191, Qtrt2, Usf3, Cfap44, Rmp64, Gm6914, Trmt10c, Nit2, Gm49581, Crybg3, Epha6,
ENSMUSG00000089685, ENSMUSG00000093149, Gm26915, Nrip1, D16Ertd472e, Mrpl39, ENSMUSG00000098604, Bach1, ENSMUSG00000116553, Gm49710, Urb1, Il10rb, Ifngr2, Dnajc28, Atp5po, ENSMUSG00000087190, ENSMUSG00000051297, Gm49725, Setd4, Morc3, ENSMUSG00000116927, Chaf1b, Gm15340, Sh3bgr, B3galt5,
Igsf5, Gm49948, ENSMUSG00000116929, ENSMUSG00000088269, Fam3b, ENSMUSG00000116838, Gm7043, ENSMUSG00000101133, ENSMUSG00000096780, ENSMUSG00000104466, Map3k4, 4732491K20Rik, 4930488N24Rik, Gm49903, Gm23352, Gm6712, ENSMUSG00000043801, Riok2, Mir99b, Mir125a, Spaca6, ENSMUSG00000092799, Mirlet7e, Gm5092, Zfp229,
ENSMUSG00000098164, Paqr4, Srrm2, Prss33, Prss32, Gm15947, Sbp, Gm50062, Rab26, ENSMUSG00000117423, ENSMUSG00000080342, Zfp598, Tbl3, Rpl3l, ENSMUSG00000096451, Chtf18, Rpusd1, Haghl, Metrn, Stub1, Mettl26, Capn15, Mrpl28, Rgs11, Arhgdig,
Gm50013, Hba-ps4, Gm50269, Ergic1, Gm17382, Kifc5b, Ggnbp1, Gm50295, Ip6k3, Gm49789, ENSMUSG00000082741, Rps10, Tcp11, Gm50238, ENSMUSG00000088022, ENSMUSG00000117084, Lhfpl5, Gm49864, ENSMUSG00000087693, Gm18271, Mtch1, Fgd2, Tmem217, Rnf8, ENSMUSG00000098374,
ENSMUSG00000117376, Cmtr1, Zfand3, Gm50019, Btbd9, Glo1, Glp1r, Abcg1, Tff2, Slc37a1, ENSMUSG00000118295, ENSMUSG00000118157, Gm49999, Gm50127, Zfp799, Cyp4f14, Cyp4f41-ps, ENSMUSG00000088326, Zfp101, Pram1, Rps28, ENSMUSG00000092571, ENSMUSG00000092512, Gm50336, ENSMUSG00000092557,
Lsm2, Ly6g6f, Gm20483, Vars2, Gtf2h4, ENSMUSG00000049832, H2-T10, H2-M5, ENSMUSG00000092408, Esp24, Gm25783, Enpp5, Enpp4, Cul9, Ptk7, Pex6, ENSMUSG00000089208, Tomm6, Tomm6os, ENSMUSG00000084288, A730006G06Rik, Treml2, Treml1, Gm20540, Gm31143,
Gm37176, Gm49915, Sgo1, Ebi3, Plin4, Arrdc5, Safb2, Micos13, Ndufa11, Vmac, Acer1, Tnfsf14, C3, Gm49925, Tgif1, Gm4707, Gm31328, Spast, Slc30a6, Gm18649, Gm49869, Gemin6, Gm50087, Cdkl4, ENSMUSG00000117611,
ENSMUSG00000117564, ENSMUSG00000117431, Gm49967, Gm24492, 1110020A21Rik, Pigf, Cript, Gm26005, Gm28676, ENSMUSG00000117361, Gm27038, Gm50075, Crem, Gm50089, Gm10556, Kif5b, ENSMUSG00000117519, Rab18, Mkx, ENSMUSG00000117356, Gm5501, Usp14, Snrpd1, Gata6os, Gata6,
Ankrd29, Lama3, Gm50063, Mir1948, Gm18083, ENSMUSG00000117530, 4930545E07Rik, Dsg2, Gm10269, Polr2d, Gm26533, Gm49966, Map3k2, Ercc3, Bin1, Gm22788, Gm24432, Fam13b, Wnt8a, Fam53c, Kdm3b, Egr1, Gm26109, Gm50146, Gm50145,
Paip2, Gm41693, Psd2, Pfdn1, Eif4ebp3, Gm37446, Gm50349, Spry4, ENSMUSG00000118257, ENSMUSG00000118193, Arhgap26, Gm10542, A930012L18Rik, Kcnn2, Ticam2, Commd10, ENSMUSG00000117588, Gm33732, Gm50365, Gramd2b, ENSMUSG00000118153, Gm50289, Marchf3, Smim3, Synpo,
Rps14, ENSMUSG00000102778, Afap1l1, Htr4, Txnl1, Wdr7, Fech, Gm50246, Gm50118, Lman1, Gm50143, Gm15958, Ptpn2, ENSMUSG00000117889, Rab27b, Elac1, ENSMUSG00000088144, ENSMUSG00000098305, Mir6358, Ier3ip1, Ark2n, ENSMUSG00000056682, ENSMUSG00000090451, Gm50195, Gm26012,
Mbp, Gm50355, Gm50413, Fbxo15, Gm50369, Rttn, Mir6359, Tesmin, Gal, 1810055G02Rik, Gm36608, Gm50375, Aldh3b2, Gstp3, Pitpnm1, Rps6kb2, Ankrd13d, Slc29a2, Rin1, Tmem151a, Eif1ad, Banf1, 4930481A15Rik, ENSMUSG00000051133, Drap1,
AI837181, Efemp2, Snx32, Ovol1, ENSMUSG00000117861, Rnaseh2c, ENSMUSG00000098865, ENSMUSG00000118194, Snx15, Mir192, Mir194-2, Rasgrp2, ENSMUSG00000092802, Prdx5, Nudt22, Trpt1, Macrod1, Naa40, ENSMUSG00000095690, Mir6991, Slc22a8, Tmem179b, Polr2g, Bscl2, Uqcc3,
Gm50343, Gm50346, Myrf, Dagla, Syt7, A430093F15Rik, Tmem132a, Or10v9, Or5an9, Or9i14, Gna14, Prune2, Aldh1a7, Tmc1, Cemip2, Gm50130, Tjp2, Gm17800, ENSMUSG00000100075, Gm50264, Asah2, Sgms1, Lipn, ENSMUSG00000076300, Gm18425,
Gm50112, ENSMUSG00000089397, Myof, ENSMUSG00000089545, Gm27042, Gm16027, ENSMUSG00000097740, Pik3ap1, Frat1, Loxl4, Erlin1, Cwf19l1, Scd3, Scd2, Scd1, Mir6405, 1700039E22Rik, Gm25482, Npm3, Gm15491, Gbf1, Slc68a1, Actr1a, Trim8, Borcs7,
Nt5c2, Pdcd11, Atp5mk, Sh3pxd2a, Gsto1, Gsto2, Xpnpep1, 1700054A03Rik, 1700001K23Rik, Gm36339, Smndc1, ENSMUSG00000117768, Tcf7l2, Plekhs1, Vwa2, Fhip2a, B230217O12Rik, ENSMUSG00000118178, Gm50279, Gm50185, Mir3086, Eno4, Slc18a2, Gm29261, Emx2,
Emx2os, Csf2ra, Suv39h2, Sephs1, ENSMUSG00000082795, Mcm10, Dhtkd1, Gm38386, Celf2, Gm37975, Gm17490, Gm37894, Cacnb2, ENSMUSG00000082520, Gm13353, ENSMUSG00000065644, ENSMUSG00000081648, Il1f10, Pax8, Ehmt1, Rnf224, Clic3, Traf2, Tmem141, ENSMUSG00000087612,
Qsox2, Ccdc187, Card9, Agpat2, Dipk1b, Rpsa-ps9, Cel, Ddx31, Gtf3c4, Rapgef1, Tbc1d13, Slc39a1-ps, ENSMUSG00000098794, Nup188, Dolk, Mir3089, Asb6, Ncs1, Hmcn2, ENSMUSG00000090157, Plpp7, Naif1, Gm37169, Gm13412, Dpm2,
Cdk9, Mir2861, Mir3960, Tor2a, Ttc16, Gm24165, Niban2, Gm13523, Gm23546, Angptl2, Gm13537, Psmd5, Gm43761, Morn5, Ndufa8, ENSMUSG00000083745, Gm13589, ENSMUSG00000108210, Gm13481, Kif5c, Cacnb4, Acvr1, Upp2, Tanc1, Gm13572,
Cobll1, ENSMUSG00000086881, ENSMUSG00000109667, Gm37159, Gm37666, Phospho2, Cfap210, Klhl23, Gm13641, Hat1, ENSMUSG00000087789, Rapgef4, Pex13-ps, Sp3os, Wipf1, ENSMUSG00000084791, ENSMUSG00000104570, Haglr, Mtx2, Gm14427, Gm13656, Gm14463, Itprid2, Nup35, Selenoh,
Serping1, Or2ah1, Nup160, ENSMUSG00000080873, ENSMUSG00000118479, Nr1h3, Ckap5, Ambra1, ENSMUSG00000087018, Phf21a, D930015M05Rik, Mir7001, Alkbh3os1, Rag2, Prr5l, Fjx1, Gm13996, Fbxo3, 4931422A03Rik, Cd59b, Gm10799, Hipk3, Gm13870, ENSMUSG00000082379, Gm13887,
Them7, Pax6, Gm13901, Gm26505, Actc1dt, Dph6, Gm13972, ENSMUSG00000103562, Ccdc9b, Gm14091, ENSMUSG00000084802, Vps18, Nusap1, Oip5, ENSMUSG00000081056, Tgm7, Mapda, Lcmt2, Trp53bp1, Hypk, Duoxa2, Duox2, ENSMUSG00000088200, Gabpb1, Usp8,
Ciao1, Tmem127, ENSMUSG00000084628, Gm52974, Mertk, AI847159, Sirpa, Stk35, ENSMUSG00000074804, Lzts3, Mavs, Gm14282, Gm14281, Slc23a2, Gm14051, Tmx4, Mkks, Gm56450, Ism1, ENSMUSG00000085071, Tasp1, ENSMUSG00000065769, Kif16b, Zfp133-ps, Polr3f,
Dzank1, Kiz, Nkx2-2, Sstr4, Gzf1, Cstl1, Cstdc1, Cst3, Cst5, Tmem74b, Angpt4, Fam110a, AA387200, Defb28, Cox4i2, ENSMUSG00000089499, Mapre1, Sun5, ENSMUSG00000081013, Necab3, ENSMUSG00000085483, Chmp4b, 2310005A03Rik, Myh7b, Gm22334,
Mmp24os1, ENSMUSG00000088637, Myl9, Rab5if, 5430405H02Rik, Ctnnbl1, Gm14201, Gm14221, Chd6, Gm45447, ENSMUSG00000067745, Sgk2, Mir7003, Ywhab, Wfdc15b, Matn4, Tnnc2, Snx21, Acot8, Slc12a5, Slc13a3, Eya2, ENSMUSG00000092796, Ncoa3, Gm11464,
Sulf2, Gm11467, Slc9a8, Gm11476, ENSMUSG00000092849, Zfp64, Mc3r, Fam209, Rbm38, Gm20490, 1700010B08Rik, Stx16, Tubb1, Hrh3, Rbbp8nl, Gata5os, Gata5, Ogfr, Tcfl5, Eef1a2, Samd10, Polr3k, Il7, Gm16685, Pag1,
Gm8957, Ythdf3, ENSMUSG00000048106, Gm43525, Gm43671, Slc2a2, Lrrc34, Gm2979, Zfp639, Gm37592, Ttc14, Fxr1, Gm43077, Sox2, ENSMUSG00000105101, Gm21388, Zfp267, Gm11548, Gm42752, Fat4, ENSMUSG00000086181, Larp1b, Gm37819, ENSMUSG00000102715, ENSMUSG00000103012,
Gm37968, Gm37261, Gm38034, Gm42898, Gm30735, 1700007F19Rik, ENSMUSG00000104586, Selenot, ENSMUSG00000036381, ENSMUSG00000103620, Gm37037, Ccnl1, Gfm1, Rarres1, Schip1, Gm37558, ENSMUSG00000090941, Serpini2, Golim4, Rapgef2, 6430573P05Rik, ENSMUSG00000103564, ENSMUSG00000093226, Mir7010, Gm10710,
Gm38041, Gm38313, ENSMUSG00000089077, Gm27811, Gm37876, Gm23376, Gm37855, Lrrc71, Insrr, Rhbg, Glmp, Mir7011, Gm37584, Rxfp4, Dap3, Fdps, ENSMUSG00000105654, Gba1, ENSMUSG00000094489, Mtx1, ENSMUSG00000074467, Chrnb2, Atp8b2, ENSMUSG00000105082, Nup210l,
Creb3l4, Chtop, S100a13, S100a1, Rplp0-ps1, Gm37430, Gm43774, Gm43773, ENSMUSG00000084846, Ctxnd2, Mcl1, ENSMUSG00000105093, Mrps21, C920021L13Rik, Gm20633, H3c14, Gm42743, H3c13, H2bc18, ENSMUSG00000097041, ENSMUSG00000064796, Terc, ENSMUSG00000095260, Hjv, Gja5,
ENSMUSG00000105245, Gm12485, Gm43463, Igsf3, Gm43243, Sike1, Gm43062, Gm43063, Bcas2, Gm42658, ENSMUSG00000106105, Kcnd3, Kcnd3os, Gm43328, Gm4540, Dennd2d, Ahcyl1, Csf1, Gm43233, ENSMUSG00000106426, ENSMUSG00000105872, Gm12489, ENSMUSG00000087357, ENSMUSG00000083462, ENSMUSG00000088185,
Gm43435, Gpsm2, Fndc7, Amy1, Gm43749, Dph5, A930005H10Rik, Rtca, Gm29736, Gm43542, ENSMUSG00000106314, Plppr4, Snx7, ENSMUSG00000097311, Tlcd4, Cnn3, Arhgap29, Abca4, Gm9361, Gclm, Bcar3, Gm43744, Arsj, Gm25501, ENSMUSG00000105116,
Gm42525, Gm43355, Casp6, Mcub, Gm30484, Gm43036, Gm43033, Gm16559, 4930425O10Rik, Rap1gds1, Gm43163, Gm24457, Clca3a1, Clca2, Usp33, ENSMUSG00000099114, ENSMUSG00000064731, Gm43307, Mir684-2, Dpy19l4, Esrp1, Nbn, Wwp1, ENSMUSG00000086071, ENSMUSG00000083872,
Mdn1, ENSMUSG00000081592, ENSMUSG00000083565, Pm20d2, Gm12361, Mir5123, Ube2r2, ENSMUSG00000082186, Ubap2, Gm26084, Il11ra1, Ccl27a, Dnajb5, Spata31g1, Pigo, Atp8b5, Gm12492, Ccin, ENSMUSG00000083541, ENSMUSG00000093185, ENSMUSG00000083685, Sec61b, Acnat1, Rnf20, Abca1,
Mexis, ENSMUSG00000083735, Gm12510, Actl7b, 1700042G15Rik, D630039A03Rik, ENSMUSG00000083834, ENSMUSG00000092345, Rnf183, Rgs3, Ambp, Astn2, ENSMUSG00000085627, Megf9, Gm11232, Gm11250, Tle1, 2310002L09Rik, Gm11248, Ttc39b, Gm12420, Cntln, Scarna8, Gm12645, Ifna2,
Klhl9, Gm26566, Gm12608, ENSMUSG00000098669, Junos, ENSMUSG00000085377, Gm37117, Raver2, Gm12801, Dnajc6, Oma1, Plpp3, Gm12745, Dio1, ENSMUSG00000082279, Gm17354, ENSMUSG00000088285, ENSMUSG00000088014, Eps15, Agbl4, Mknk1, Mast2, Nasp, Eif2b3, Ptch2,
ENSMUSG00000070834, ENSMUSG00000095209, Tmem53, Armh1, Slc6a9, Dph2, Mpl, ENSMUSG00000080857, 2610528J11Rik, Slc2a1, Zfp691, ENSMUSG00000083836, Gm12959, Ctps1, Gm8439, Smap2, Ppt1, Trit1, ENSMUSG00000081528, ENSMUSG00000087307, Ndufs5, Akirin1, Gm12902, 1700021L23Rik, ENSMUSG00000084757,
ENSMUSG00000088067, ENSMUSG00000083104, Mnmip1, Gm12935, Zmym1, Smim12, Gm12947, Phc2, Gm12968, Zbtb8os, Tmem39b, E330017L17Rik, ENSMUSG00000085517, Pef1, Hcrtr1, ENSMUSG00000095119, Matn1, Ptpru, Gm28874, ENSMUSG00000081647, Gpr3, Nr0b2, ENSMUSG00000093031, Mir7227, Cd52,
Zfp593, Gm30191, Pdik1l, Pafah2, ENSMUSG00000083001, Gm12982, ENSMUSG00000085002, ENSMUSG00000081136, Nipal3, Il22ra1, Myom3, Gm13000, Cnr2, Gale, Eloa, ENSMUSG00000059291, Ephb2, C1qc, Zbtb40, ENSMUSG00000101493, Cela3a, Cela3b, Gm13010, ENSMUSG00000085823, Sh2d5,
Fam43b, ENSMUSG00000083326, Mul1, Ubxn10, Pla2g2a, Tmco4, Capzb, ENSMUSG00000087943, ENSMUSG00000092909, Gm52956, Mrto4, Emc1, Gm21969, Aldh4a1, Padi6, Sdhb, Arhgef19, Gm13076, Srarp, Fblim1, Ctrcos, Zfp981, ENSMUSG00000095054, Fbxo6, Disp3,
Gm13200, ENSMUSG00000082860, Dffa, Cenps, Lzic, Nmnat1, Pik3cd, Tmem201, Slc25a33, Gpr157, Gm53001, Slc2a7, Eno1, Tnfrsf9, Camta1, Dnajc11, Zbtb48, Acot7, Hes3, ENSMUSG00000081276, ENSMUSG00000086810, Mmel1, ENSMUSG00000087437, Gm20421, Cfap74,
Mmp23, Mrpl20, Ube2j2, Ttll10, Plekhn1, Cdk6, Fam237b, Gm31831, Gm29066, Gm29254, Rpl31-ps5, Fgl2, Orc5, 6030443J06Rik, Gm24512, ENSMUSG00000098903, Kmt2e, 5031425E22Rik, ENSMUSG00000106133, Kcnh2, ENSMUSG00000067719, 1700022A21Rik, Wdr86, 4930584F24Rik, Dpp6,
Mnx1, Agbl5, Gm43809, Mir3473e, Gm43810, ENSMUSG00000107220, Fam53a, Gm30708, Add1, Mir7036b, Gm42867, Msantd1, Rgs12, Lrpap1, Ablim2, Gm25767, Bloc1s4, Gm43701, Gm42506, LOC139432821, Evc, Evc2, Gm43763, Gm20052, Stx18,
Bod1l, Cc2d2a, Gm5292, Gm42750, Qdpr, Med28, Gm43176, Lgi2, 8030423F21Rik, Gm42565, Klf3, ENSMUSG00000106291, ENSMUSG00000106768, Gm43323, ENSMUSG00000084544, Gm43280, Gm42466, Kctd8, ENSMUSG00000093129, Guf1, ENSMUSG00000107291, ENSMUSG00000093644, Slc10a4-ps, Gm43499, Slain2,
ENSMUSG00000052154, Snora26, Dancr, Gm43416, Lnx1, ENSMUSG00000085657, Gm42575, Gsx2, Gm42800, ENSMUSG00000083152, Gm43658, Ppat, Paics, Gm19060, Gm34728, ENSMUSG00000105897, Gm43432, Mob1b, Dck, Gm9958, Ankrd17, Cxcl1, Cdkl2, Cxcl10, ENSMUSG00000087611,
Gm43272, ENSMUSG00000106586, Gm42620, Gbp11, Gm32921, Gm17304, 4930428O21Rik, Pde6b, Slc26a1, ENSMUSG00000093479, Vmn2r-ps21, ENSMUSG00000094409, Zfp1007, Gm15792, Ep400, Hscb, Gm42779, Gm43676, 1700028D13Rik, Gm26953, ENSMUSG00000098395, ENSMUSG00000099010, Cryba4, Crybb1, Asphd2,
Crybb3, Lhfpl7, Wscd2, Cmklr1, Iscu, ENSMUSG00000104972, Ssh1, Kctd10, Ube3b, Fam222a, Git2, Oasl2, Pop5, Dynll1, ENSMUSG00000086368, Srsf9, Pla2g1b, C330018A13Rik, B230112J18Rik, Suds3, Pebp1, Tesc, ENSMUSG00000093041, ENSMUSG00000082365, Gm43788,
Cfap73, Gm42656, Rph3a, Gm42930, Aldh2, Gm43571, Mir7031, ENSMUSG00000105795, Gm15846, P2rx7, Mir8115, Kdm2b, Tmem120b, Psmd9, ENSMUSG00000087336, Kntc1, Rsrc2, Gm37939, Ogfod2, ENSMUSG00000085433, Pitpnm2os2, ENSMUSG00000087784, Rilpl2, Gtf2h3, Eif2b1,
ENSMUSG00000088650, Dnah10, ENSMUSG00000106082, Gm43777, Zfp664, Gm43752, ENSMUSG00000104681, ENSMUSG00000086916, Rabgef1, Gm42591, ENSMUSG00000106570, Gm42441, Gm7902, Mir3965, ENSMUSG00000076320, Gm42882, Syna, Lat2, ENSMUSG00000072573, Abhd11, Tbl2, Bcl7b, ENSMUSG00000106913, Nsun5, Mir7034,
Gm43604, Gm5050, ENSMUSG00000102415, Ift22, ENSMUSG00000087244, Epo, Gnb2, ENSMUSG00000090873, Nyap1, Zkscan1, Zscan21, ENSMUSG00000080935, ENSMUSG00000104668, Foxl3, Dnaaf5, ENSMUSG00000086873, Gpr146, Gper1, Chlsn, Ints1, Elfn1, ENSMUSG00000087248, Snx8, Kif19b, Sdk1,
Mmd2, Fbxl18, Actb, Zfp853, Kdelr2, Gm20635, ENSMUSG00000075569, ENSMUSG00000105150, Baiap2l1, Dmrt1i, Arpc1b, Gm9710, Gm42636, Gm15739, Rasl11a, Gtf3a, Plut, Slc46a3, Ubl3, Gm15409, ENSMUSG00000108207, B3glct, ENSMUSG00000106764, N4bp2l1, Gm26013,
ENSMUSG00000106692, Gng11, Gm26814, Umad1, Coxfa4, ENSMUSG00000098988, Kcnd2, Cped1, Gm5301, Gpr37, ENSMUSG00000082036, ENSMUSG00000087846, Klhdc10, 1700012C14Rik, Cep41, Gm13844, Akr1b7, Gm14547, Zc3hav1l, Gm15697, Clec2l, Gm42962, Prss59, Gm18964, Trbj2-1,
Trbj2-2, Trbd2, Casp2, Or2r3, Tcaf1, ENSMUSG00000094557, Zfp398, Zfp775, Gimap5, Gm7932, Aoc1l2, Aoc1l3, Malsu1, ENSMUSG00000107727, Igf2bp3, ENSMUSG00000107916, Osbpl3, Gm18765, Gm6559, Hnrnpa2b1, Hoxa7, Hoxa13, ENSMUSG00000098484, ENSMUSG00000086946, Plekha8,
Smarcad1, Il23r, Gm43292, St3gal5, 4933431G14Rik, ENSMUSG00000072999, Gm37736, ENSMUSG00000107610, Kcmf1, Reg3a, Mrpl19, Gm44202, Mir7040, Ino80b, Bola3, Tex261, ENSMUSG00000108525, Gm43954, Gm44285, Sfxn5, Fbxo41, Add2, Gm43917, Timcc, Gm44790,
Aak1, 2610306M01Rik, Gm44415, Aplf, E230015B07Rik, H1f10, Gm5577, ENSMUSG00000106591, Rab7, ENSMUSG00000107432, Vmn1r42, Vmn1r-ps34, Uroc1, Gm45901, ENSMUSG00000089781, Gm44249, Rbsn, Trh, Gm22840, Gm44307, Lrig1, Eogt, Gm44065, ENSMUSG00000105902, Shq1,
Gxylt2, Trnt1, Rpl36-ps12, Sumf1, Gm16433, Gm44336, Gm22591, Lhfpl4, Mtmr14, ENSMUSG00000108162, Fancd2os, Brk1, Slc6a11, Atg7, Syn2, ENSMUSG00000097486, Gm44157, Raf1, ENSMUSG00000098477, Tmem40, H1f8, Plxnd1, Washc2, 9530062K07Rik, Zfand4,
Or6d14, Gm45083, Fxyd4, ENSMUSG00000082791, Ankrd26, Lrtm2, Wnt5b, Ninj2, Tmem121b, Bid, Gm44260, ENSMUSG00000093023, Gm16556, Clec4a1, C1rl, Gm23547, Grcc10, Rnu7, Spsb2, Tpi1, ENSMUSG00000065765, Cops7a, Acrbp, 4930557K07Rik, Lpar5,
ENSMUSG00000107761, Gapdh, Mrpl51, Ncapd2, Gm24175, Gm44259, Tuba3a, Plekhg6, Vwf, ENSMUSG00000106843, Parp11, Cracr2a, ENSMUSG00000107060, Tspan9, Gm21893, Gm44190, Tulp3, Gm26770, Stambp-ps1, Clec2i, Clec1b, Gabarapl1, ENSMUSG00000097675, Gm44247, Bcl2l14,
Borcs5, Fam234b, Gm6728, Plbd1, Gm44069, Pde6h, Rerg, Slco1a7, Pyroxd1, Gm7457, ENSMUSG00000107443, ENSMUSG00000108085, Gm44312, ENSMUSG00000088867, Gm15499, Fgfr1op2, Ints13, Med21, E330012B07Rik, Ccdc91, ENSMUSG00000072660, ENSMUSG00000107620, Gm44165, Tarm1, Gm44920,
ENSMUSG00000082093, Eps8l1, Gm44877, Hspbp1, U2af2, ENSMUSG00000092953, Gm36371, Galp, Usp29, Gm6946, Gm26325, Slc27a5, Ube2m, Gm45525, Gm38947, Phf20-ps, Crx, Selenow, Kptn, Sae1, ENSMUSG00000109355, ENSMUSG00000086533, Eml2, Mir330, ENSMUSG00000089636,
Ppp1r13l, Nkpd1, Gemin7, Relb, Clptm1, Gm45114, Bcam, Gm26600, Pvr, ENSMUSG00000090075, Igsf23, Gm44651, ENSMUSG00000088354, Lypd5, Cd79a, Lipe, ENSMUSG00000108518, Dmac2, Bckdha, Exosc5, ENSMUSG00000086868, Cyp2t4, Mir1191, Itpkc, ENSMUSG00000084974,
Ltbp4, Sertad3, Prx, Akt2, Zfp780b, Paf1, Med29, Gmfg, Samd4b, Sycn, Fbxo17, Gm10648, ENSMUSG00000109307, Gm16282, 2200002D01Rik, Spint2, Zfp30, Zfp790, Zfp27, Mir7668, ENSMUSG00000063623, Gm44872, Tbcb, Polr2i, Tyrobp,
Lin37, Zbtb32, Cox6b1, 2200002J24Rik, Krtdap, Ffar2, Gm29439, Hamp2, Hamp, Fxyd3, Gramd1a, Chst8, Gm45094, Slc7a10, Lrp3, Faap24, Tdrd12, ENSMUSG00000093540, Uri1, ENSMUSG00000108332, Gm33989, ENSMUSG00000070621, ENSMUSG00000077022, Zfp715, Gm44540,
Lim2, Cldnd2, Gm44816, Siglecl1, Zfp175, Zfp719, Klk11, Klk9, Klk7, Klk1b7-ps, Klk1b11, Klk1b4, Klk1b5, ENSMUSG00000062073, ENSMUSG00000088439, 2410002F23Rik, Gm26247, Shank1, 1700008O03Rik, Nosip, Prrg2, Gfy, Kash5, Tead2, Cd37,
Slc6a21, Lin7b, Gm45564, Fut2, ENSMUSG00000003271, ENSMUSG00000109602, Gm45487, Gm45486, Abcc8, Myod1, Saa4, ENSMUSG00000109624, Gm2788, Gm37613, Prmt3, Fancf, Gabrg3, Gm9962, Gm45157, Gm44937, Gm44718, Gm7482, Tm2d3, 1810008I18Rik, Gm44752,
Synm, ENSMUSG00000086628, Gm44692, Gm34664, 6030442E23Rik, Gm5335, ENSMUSG00000087896, Mrps11, Mrpl46, Det1, Mfge8, Abhd2, Polg, ENSMUSG00000108599, Mesp1, Hddc3, Gm16171, Slc28a1, Rps17, Ap3b2, ENSMUSG00000084462, Gm39043, Rab38, Ccdc81, Ccdc89,
Tmem126b, Dlg2, Prcp, ENSMUSG00000109268, ENSMUSG00000108628, Tenm4, Rps11-ps5, Gm22226, Gm24412, Rpl15-ps5, Gm45186, Acer3, Gm44507, ENSMUSG00000055446, Rps3, Snord15a, Mir326, Or2at1, Kcne3, Gm34821, Plekhb1, ENSMUSG00000083121, Gm45837, ENSMUSG00000073985, Gm45312,
Rnf121, Trpc2, Or52ab7, Usp17lc, ENSMUSG00000080367, Usp17lb, Gm45885, Arfip2, ENSMUSG00000089847, Ilk, Lmo1, Akip1, Gm23100, Wee1, Swap70, Tead1, Rassf10, Far1, Rps4l-ps, ENSMUSG00000108979, Gm44763, Acsm5, Acsm4, Dcun1d3, Otoa,
ENSMUSG00000053081, Usp31, Plk1, ENSMUSG00000086942, Aqp8, Gsg1l, Xpo6, Gm45141, Ppp4c, Cdipt, Cdiptos, Gm25735, Cd2bp2, Sephs2, Zfp768, Zfp747l1, Zfp764l1, Mir7060, ENSMUSG00000105918, Phkg2, Gm44759, Fbxl19, ENSMUSG00000108479, Bckdk, Gm45205,
Trim72, ENSMUSG00000087530, ENSMUSG00000108381, Itgax, Gm44650, Gm45121, Nsmce4a, Tacc2, 2310057M21Rik, Cpxm2, Gm15677, Gm15718, Gm45278, Ppp2r2d, Mapk1ip1, Gm9358, Or6ae1, Scart2, Rassf7, ENSMUSG00000092536, Brsk2, Tssc4, Kcnq1, Mrgprg, Mrgpre,
Acte1, Mir3105, Cttn, Gm14376, Gm44930, ENSMUSG00000108977, Smim38, Rps23rg1, Cd209f, Arglu1, Mir7654, Gm18393, 3930402G23Rik, ENSMUSG00000096957, Gm6524, Arhgef7, Gm33326, Gm15347, ENSMUSG00000086770, Gm25014, Gas6, Myom2, ENSMUSG00000110286, Gm45770, Gm22551,
Defa24, Fam90a1a, Nek5, Dkk4, Ikbkb, Ap3m2, ENSMUSG00000054822, Mir486, Mir3107, Gm15816, Mir8108, Gm39147, ENSMUSG00000043794, Zfp703, Erlin2, Got1l1, ENSMUSG00000109874, Dusp26, Wrn, Cldn23, ENSMUSG00000080592, Gm35520, Gm5787, ENSMUSG00000110236, Mtus1,
Pcm1, Frg1, ENSMUSG00000109974, Zfp42, Gm45753, Gm45512, Helt, Gm39168, Gm8623, Gm45864, Gm45697, Gm6463, Gm25813, Hand2os1, Hand2, ENSMUSG00000109697, Gm34099, Galnt7, Gm45644, ENSMUSG00000070023, 1700001D01Rik, Msmo1, Tktl2, Npy1r, ENSMUSG00000110533,
Nat2, Gm15716, Lzts1, Zfp869, Zfp963, Klhl26, Rab3a, Mpv17l2, Mast3, Mir7240, Ccdc124, Mrpl34, Ano8, Slc27a1, Unc13a, ENSMUSG00000110569, Or2z9, Fam32a, Gm39197, Eps15l1, Gm45779, Calr3, ENSMUSG00000110446, Large1, Gm7943,
Gm38270, Gm45574, ENSMUSG00000064926, Gm45602, Gm27006, Anapc10, Gm45435, Gm45433, ENSMUSG00000109738, Gm4891, Tbc1d9, Elmod2, Clgn, Adgre5, ENSMUSG00000084682, Mir709, Podnl1, Mir24-2, Gm26532, Mir3074-2, D8Ertd738e, Mri1, Mir7069, Prdx2, Thsd8,
Best2, Get3, Zfp791, ENSMUSG00000090043, ENSMUSG00000098439, ENSMUSG00000082484, Gm45504, Gm45640, Rbl2, Gm45293, Gm45335, Gm45774, Nup93, Nlrc5, Psme3ip1, Rspry1, Dok4, Usb1, Cfap263, Ndrg4, Sap18b, Gm7191, Gm29682, Bean1, Gm45877,
Gm22148, Nae1, Ca7, Nol3, Plekhg4, ENSMUSG00000110686, Agrp, Dpep3, Dpep2nb, Zfp90, 1110028F18Rik, Pdf, Tmed6, Mir7075, ENSMUSG00000102271, Nfat5, Nqo1, Wwp2, ENSMUSG00000110613, Pkd1l3, Ap1g1, Marveld3, Mtss2, ENSMUSG00000118613, ENSMUSG00000076382,
Znrf1, Atmin, Gcsh, ENSMUSG00000085688, Cmip, Mir7078, Gm25200, ENSMUSG00000110470, Adad2, Usp10, ENSMUSG00000092329, 6430548M08Rik, Mir7687, Clmb, Gm26815, ENSMUSG00000064642, Trhr2, Cyba, Cbfa2t3, Spire2, Def8, Gm45781, 6030466F02Rik, Gm15775, Gm24459,
2310022B05Rik, Arv1, Ttc13, Egln1, Gm45875, Gm45876, ENSMUSG00000074026, Gm26397, Tomm20, Pard3, ENSMUSG00000110562, Gm45746, Zfp1006, ENSMUSG00000092896, Yap1, Gm45494, Sesn3, Gm18997, Med17, Bkgd, ENSMUSG00000077614, Mir7650, Mbd3l2, Zfp426, Gm53025,
Zglp1, Cdc37, Kri1, ENSMUSG00000110915, Dnm2, Angptl8, Plppr2, Cnn1, Zfp872, ENSMUSG00000094627, Dpy19l2, Gm48902, Zbtb44, ENSMUSG00000111673, Gm16071, St14, Prdm10, 4930517E14Rik, ENSMUSG00000111166, Kirrel3, Srpra, Foxred1, ENSMUSG00000066771, 4933422A05Rik, ENSMUSG00000086984,
Gm34885, Hepacam, Robo4, Robo3, Gramd1b, Gm35177, Gm48710, ENSMUSG00000111511, ENSMUSG00000111726, ENSMUSG00000086360, Arhgef12, Gm36855, Nlrx1, Hyou1, ENSMUSG00000111088, Upk2, Cxcr5, Gm47230, Ttc36, Ube4a, Gm48135, Gm16536, Gm47528, ENSMUSG00000111669, Gm47213,
Htr3a, Gm8907, Gm39336, Dixdc1, Btg4, Slc35f2, Gldn, Lingo1, Gm47235, Gm47237, Fam219b, ENSMUSG00000097445, Scamp2, Lman1l, Csk, Pml, Stoml1, ENSMUSG00000093473, Arih1, Lrrc49, ENSMUSG00000111147, Gm19208, Paqr5, ENSMUSG00000084540, Itga11,
Gm47274, Slc24a1, Igdcc4, Cilp, Clpx, Slc51b, Gm16073, Snx22, BC050972, C2cd4b, Gm28195, Rora, Ice2, ENSMUSG00000111043, Gm22229, ENSMUSG00000111631, Lipc, ENSMUSG00000061390, Pigb, Pigbos1, Gm27186, Leo1, ENSMUSG00000109032, Sack1b, Elovl5,
Fbxo9, Cilk1, Mto1, Gm17324, ENSMUSG00000110856, Gm20648, Gm2109, Rwdd2a, Gm38230, Gm28231, Nt5e, Snx14, Trim43a, ENSMUSG00000095772, Ctsh, Adamts7, ENSMUSG00000111352, C430002N11Rik, Spsb4, ENSMUSG00000046995, Prr23a4, Gm38327, Mras, ENSMUSG00000111258, Gm28586,
Pccb, Gm5627, Ryk, Gm47427, Topbp1, Gm29154, Ackr4, Acp3, Twf2, Rpl29, ENSMUSG00000088812, Tmem115, Sema3b, Rbm6, Traip, Gpx1, Rps2-ps11, Qars1, Dalrd3, Mir425, Slc25a20, Prkar2a, ENSMUSG00000098956, Smarcc1, Gm42775,
ENSMUSG00000091102, Ngp, Pth1r, Prss42, Ubp1, Rps27rt, Gm26962, ENSMUSG00000111564, Gm9487, Rbms3, Gm17396, Golga4, Wdr48, Gm2449, ENSMUSG00000111028, Myrip, Sec22c, Klhl40, Gm47108, Cyp8b1, ENSMUSG00000093598, Gm47129, Gm47134, Scp2-ps2, Lars2,
Ccr9, Slc6a20a, Gm17200, Xcr1, Nlrp4g, Shroom4, Ccdc22, Gm36995, Otud5, Pqbp1, Wdr13, B630019K06Rik, Atp6ap2, 1810030O07Rik, Gm5380, Rbm10, ENSMUSG00000082393, Gm14549, Cul4b, Gm14614, Xiap, Apln, Xpnpep2, ENSMUSG00000081526, Arhgap36,
Pabir2, Rtl8a, Cd99l2, Fate1, Atp2b3, Bcap31, Abcd1, Idh3g, Ssr4, ENSMUSG00000015290, Mpp1, Pls3, Prkx, ENSMUSG00000087255, Pdk3, Efnb1, Snx12, ENSMUSG00000083897, Ogt, ENSMUSG00000082729, Gm50476, Pin4, Rps4x, Cited1, Gm26952,
Tsix, ENSMUSG00000098262, Fgf16, Chm, Gm7781, Pcdh19, Mir7093, Tceal9, Morf4l2, Fam199x, Amot, Gm6446, Pfkfb1, Prdx4, ENSMUSG00000089342, Bclaf3, Gja6, Cdkl5, Scml2, Gm15201, Gm15207, Gm16459, Ctps2, Siah1b, ENSMUSG00000089471,
Gm17604, ENSMUSG00000085880, Eif2s3y
